# SAP130 (Sin3A associated protein 130) (part 4 of 6)

Organism: Homo sapiens
Source: GTRD 20.06
Method: at least one ChIP-seq meta-cluster of the factor in the promoter, -1000 to +100 bp from the transcription start site

Bound genes, continued:
HS3ST3B1, HS3ST5, HS6ST1, HSBP1, HSBP1L1, HSCB, HSD11B1L, HSD11B2, HSD17B1-AS1, HSD17B10, HSD17B11, HSD17B12, HSD17B14, HSD17B2, HSD17B3-AS1, HSD17B4, HSD17B6, HSD17B7, HSD17B7P2, HSD17B8, HSD3B7, HSD52, HSDL1, HSDL2, HSF1,
HSF2, HSF2BP, HSF4, HSP90AA1, HSP90AB1, HSP90B1, HSPA12A, HSPA13, HSPA14, HSPA1A, HSPA1B, HSPA1L, HSPA2, HSPA2-AS1, HSPA4, HSPA4L, HSPA5, HSPA5-DT, HSPA8, HSPA9, HSPB1, HSPB6, HSPB9, HSPBAP1, HSPBP1,
HSPE1, HSPG2, HSPH1, HTATIP2, HTD2, HTR1A, HTR5A, HTR7P1, HTRA2, HTT, HTT-AS, HUS1, HUWE1, HVCN1, HYAL1, HYAL2, HYAL3, HYAL4, HYCC1, HYCC2, HYDIN, HYKK, HYOU1, HYPK, IAH1,
IARS1, IARS2, IBA57, IBA57-DT, IBTK, ICA1L, ICAM1, ICAM2, ICAM3, ICAM4-AS1, ICAM5, ICE1, ICE2, ICMT, ICMT-DT, ID1, ID2, ID2-AS1, ID3, IDE, IDH1, IDH1-AS1, IDH2, IDH3A, IDH3B,
IDH3G, IDI1, IDNK, IDS, IDUA, IER2, IER3, IER3IP1, IER5, IER5L, IFFO1, IFFO2, IFI27L1, IFI35, IFI6, IFIH1, IFIT1, IFIT2, IFIT3, IFIT5, IFITM2, IFITM3, IFNGR1, IFNGR2, IFNLR1,
IFRD1, IFT122, IFT140, IFT172, IFT20, IFT22, IFT25, IFT38, IFT46, IFT52, IFT54, IFT56, IFT57, IFT70B, IFT74, IFT74-AS1, IFT80, IFT81, IFT88, IFTAP, IGDCC3, IGDCC4, IGF1R, IGF2, IGF2BP1,
IGF2BP2, IGF2BP3, IGF2R, IGFALS, IGFBP1, IGFBP4, IGFBP6, IGFLR1, IGHMBP2, IGLV1-47, IGLV1-51, IGLV6-57, IGSF23, IGSF3, IGSF8, IGSF9, IK, IKBIP, IKBKB, IKBKB-DT, IKBKE, IKBKG, IKZF2, IKZF3, IKZF4,
IKZF5, IL10RB, IL11RA, IL12A-AS1, IL13RA1, IL17RA, IL17RB, IL17RC, IL17RE, IL17REL, IL18R1, IL1B, IL1R1, IL1RN, IL23A, IL27, IL32, IL34, IL40, IL4I1, IL4R, IL5, IL5RA, IL6, IL6R,
IL6ST, IL6ST-DT, IL7, IL9RP4, ILF2, ILF3, ILF3-DT, ILK, ILKAP, ILRUN, ILRUN-AS1, IMMP1L, IMMP2L, IMMT, IMP3, IMP4, IMPA1, IMPA2, IMPACT, IMPDH1, IMPDH2, IMPG1, INAFM1, INAVA, INCA1,
INCENP, INF2, ING1, ING2, ING2-DT, ING3, ING4, ING5, INHBC, INHBE, INIP, INKA1, INKA2, INKA2-AS1, INO80, INO80B, INO80B-WBP1, INO80C, INO80D, INO80E, INPP1, INPP4A, INPP5A, INPP5B, INPP5D,
INPP5F, INPP5K, INPPL1, INSIG2, INSR, INSYN1, INTS1, INTS10, INTS11, INTS12, INTS13, INTS14, INTS15, INTS2, INTS3, INTS4, INTS5, INTS6, INTS6-AS1, INTS7, INTS9, INTU, INVS, IP6K1, IP6K2,
IP6K3, IPMK, IPO11, IPO13, IPO4, IPO5, IPO7, IPO8, IPO9, IPO9-AS1, IPPK, IQANK1, IQCB1, IQCC, IQCE, IQCH, IQCH-AS1, IQCK, IQCN, IQGAP1, IQGAP2, IQGAP3, IQSEC1, IQSEC3, IQSEC3P3,
IQUB, IRAG1-AS1, IRAK1, IRAK1BP1, IRAK4, IREB2, IRF1, IRF2, IRF2-DT, IRF2BP1, IRF2BP2, IRF2BPL, IRF3, IRF5, IRF9, IRGQ, IRS1, IRX3, ISCA2, ISCU, ISG15, ISG20, ISG20L2, ISL2, ISLR2,
ISM1, ISM2, ISOC2, IST1, ISX, ISY1, ISY1-RAB43, ISYNA1, ITCH, ITFG1, ITFG2, ITFG2-AS1, ITGA1, ITGA10, ITGA2-AS1, ITGA2B, ITGA3, ITGA6, ITGA7, ITGA9-AS1, ITGAE, ITGAL, ITGAV, ITGB1, ITGB1-DT,
ITGB1BP1, ITGB2, ITGB3, ITGB3BP, ITGB4, ITGB5, ITGB7, ITGB8, ITIH1, ITIH2, ITIH3, ITIH4, ITK, ITM2C, ITPA, ITPK1, ITPKA, ITPKC, ITPR1, ITPR1-DT, ITPR2, ITPR3, ITPRIPL2, ITSN1, ITSN2,
IVD, IVNS1ABP, IWS1, IYD, IZUMO4, JADE1, JADE2, JADE3, JAG1, JAG2, JAGN1, JAK2, JAK3, JAKMIP1, JAKMIP1-DT, JAM3, JARID2, JARID2-AS1, JDP2, JKAMP, JMJD1C, JMJD4, JMJD6, JMJD7, JMJD7-PLA2G4B,
JMY, JOSD1, JOSD2, JPT1, JPT2, JPX, JRK, JRKL, JSRP1, JTB, JTB-DT, JUN, JUNB, JUND, JUP, KALRN, KANK1, KANK2, KANK3, KANK4, KANSL1, KANSL1L, KANSL2, KANSL3, KANTR,
KARS1, KAT14, KAT2A, KAT2B, KAT5, KAT6A, KAT6B, KAT7, KAT8, KATNA1, KATNAL1, KATNAL2, KATNB1, KATNBL1, KATNIP, KAZALD1, KAZALD1-DT, KAZN, KBTBD11-OT1, KBTBD2, KBTBD3, KBTBD4, KBTBD6, KBTBD6-DT, KBTBD7,
KBTBD8, KCNAB2, KCNB1, KCNC1, KCNC3, KCNG3, KCNH1, KCNH3, KCNH4, KCNH6, KCNIP1-AS1, KCNIP2, KCNIP2-AS1, KCNJ11, KCNJ9, KCNK12, KCNK3, KCNK5, KCNK7, KCNMB3, KCNMB4, KCNN2, KCNN3, KCNQ1OT1, KCNQ2,
KCNS2, KCTD10, KCTD11, KCTD12, KCTD13, KCTD14, KCTD15, KCTD16, KCTD17, KCTD18, KCTD19, KCTD2, KCTD20, KCTD21, KCTD21-AS1, KCTD3, KCTD5, KCTD6, KCTD7, KCTD8, KCTD9, KDELR1, KDELR2, KDF1, KDM1A,
KDM1B, KDM2A, KDM2B, KDM3A, KDM3B, KDM4A, KDM4B, KDM4C, KDM4D, KDM5A, KDM5B, KDM5C, KDM5D, KDM6A, KDM6B, KDM7A, KDM7A-DT, KDM8, KDSR, KDSR-DT, KEAP1, KGD4, KHDC4, KHDRBS3, KHK,
KHNYN, KHSRP, KIAA0232, KIAA0319, KIAA0319L, KIAA0513, KIAA0586, KIAA0753, KIAA0825, KIAA1143, KIAA1191, KIAA1217, KIAA1328, KIAA1549, KIAA1586, KIAA1614, KIAA1671, KIAA1958, KIAA2013, KICS2, KIDINS220, KIF11, KIF12, KIF13A, KIF13B,
KIF14, KIF15, KIF16B, KIF17, KIF18A, KIF18B, KIF1B, KIF1C, KIF20A, KIF20B, KIF21A, KIF21B, KIF22, KIF23, KIF23-AS1, KIF27, KIF2A, KIF2C, KIF3A, KIF3B, KIF3C, KIF4A, KIF5A, KIF6, KIF9,
KIFAP3, KIFBP, KIFC1, KIFC2, KIFC3, KIN, KIRREL2, KISS1R, KIZ, KLB, KLC1, KLC2, KLC3, KLC4, KLF10, KLF11, KLF13, KLF15, KLF16, KLF2, KLF2-DT, KLF3, KLF5, KLF6, KLHDC10,
KLHDC2, KLHDC3, KLHDC4, KLHDC7A, KLHDC8A, KLHDC8B, KLHDC9, KLHL11, KLHL12, KLHL17, KLHL18, KLHL2, KLHL20, KLHL21, KLHL22, KLHL24, KLHL25, KLHL26, KLHL27, KLHL28, KLHL32, KLHL36, KLHL38, KLHL41, KLHL5,
KLHL7, KLHL8, KLHL9, KLK2, KLK6, KLKB1, KLLN, KLRG1, KMO, KMT2A, KMT2B, KMT2C, KMT2D, KMT2E, KMT5A, KMT5B, KMT5C, KNG1, KNL1, KNOP1, KNSTRN, KNTC1, KPNA1, KPNA2, KPNA3,
KPNA4, KPNA6, KPNA7, KPNB1, KPNB1-DT, KPTN, KRABD2, KRABD3, KRABD4, KRABD5, KRAS, KRCC1, KREMEN1, KRI1, KRIT1, KRR1, KRT10, KRT10-AS1, KRT18, KRT18P67, KRT19, KRT23, KRT7, KRT7-AS, KRT8,
KRT80, KRTAP5-14P, KRTAP5-5, KRTAP5-7, KRTAP5-AS1, KRTCAP2, KRTDAP, KSR1, KTI12, KTN1, KTN1-AS1, KXD1, KYAT1, KYAT3, KYNU, L2HGDH, L3HYPDH, L3MBTL1, L3MBTL2, L3MBTL3, LACC1, LACTB, LACTB2, LACTB2-AS1, LACTBL1,
LAD1, LAMA5, LAMB1, LAMB2, LAMC1, LAMP1, LAMP2, LAMP3, LAMTOR1, LAMTOR2, LAMTOR3, LAMTOR4, LAMTOR5, LAMTOR5-AS1, LANCL1, LANCL2, LAP3, LAPTM4A, LAPTM4B, LARGE1, LARGE1-AS1, LARGE2, LARP1, LARP1B, LARP4,
LARP4B, LARP4B-DT, LARP7, LARS1, LARS2, LAS1L, LASP1, LAT2, LATS1, LATS2, LBHD1, LBP, LBR, LBX1, LBX2, LBX2-AS1, LCA5, LCA5L, LCIIAR, LCK, LCLAT1, LCMT1, LCMT1-AS1, LCN10, LCN15,
LCN2, LCN8, LCNL1, LCORL, LCTL, LDAF1, LDAH, LDB1, LDHA, LDHD, LDLR, LDLRAD1, LDLRAD4, LDLRAD4-AS3, LDLRAP1, LEAP2, LEF1, LEF1-AS1, LEKR1, LEMD2, LEMD3, LENG1, LENG8, LENG8-AS1, LENG9,
LEO1, LEPR, LEPROT, LEPROTL1, LETM1, LETM2, LETMD1, LFNG, LGALS1, LGALS3BP, LGALS8, LGALS8-AS1, LGALSL, LGI3, LGI4, LGMN, LGR4, LGR5, LGR6, LHFPL4, LHFPL5, LHPP, LHX3, LHX6, LIAS,
LIAT1, LIF-AS2, LIFR, LIG1, LIG3, LIG4, LILRB3, LIM2, LIMA1, LIMCH1, LIMD1, LIMD2, LIME1, LIMK1, LIMK2, LIMS1, LIMS2, LIN28B, LIN28B-AS1, LIN37, LIN52, LIN54, LIN7B, LIN7C, LIN9,
LINC-PINT, LINC00112, LINC00216, LINC00222, LINC00229, LINC00240, LINC00242, LINC00254, LINC00316, LINC00327, LINC00339, LINC00355, LINC00365, LINC00466, LINC00471, LINC00479, LINC00485, LINC00494, LINC00523, LINC00528, LINC00574, LINC00607, LINC00612, LINC00620, LINC00654,
LINC00662, LINC00667, LINC00680, LINC00853, LINC00857, LINC00863, LINC00869, LINC00870, LINC00886, LINC00910, LINC00921, LINC00929, LINC00933, LINC00957, LINC01003, LINC01011, LINC01012, LINC01013, LINC01089, LINC01091, LINC01101, LINC01115, LINC01124, LINC01126, LINC01128,
LINC01134, LINC01140, LINC01143, LINC01144, LINC01159, LINC01169, LINC01234, LINC01271, LINC01273, LINC01275, LINC01276, LINC01278, LINC01285, LINC01291, LINC01293, LINC01336, LINC01359, LINC01399, LINC01409, LINC01426, LINC01431, LINC01484, LINC01506, LINC01511, LINC01547,
LINC01549, LINC01558, LINC01562, LINC01569, LINC01572, LINC01586, LINC01607, LINC01623, LINC01629, LINC01635, LINC01637, LINC01671, LINC01703, LINC01730, LINC01767, LINC01770, LINC01775, LINC01778, LINC01820, LINC01843, LINC01844, LINC01849, LINC01852, LINC01876, LINC01909,
LINC01960, LINC01962, LINC01968, LINC01970, LINC02008, LINC02015, LINC02018, LINC02028, LINC02029, LINC02068, LINC02093, LINC02139, LINC02159, LINC02175, LINC02210, LINC02210-CRHR1, LINC02226, LINC02243, LINC02256, LINC02259, LINC02275, LINC02280, LINC02288, LINC02321, LINC02324,
LINC02328, LINC02331, LINC02352, LINC02356, LINC02361, LINC02363, LINC02366, LINC02371, LINC02387, LINC02410, LINC02453, LINC02454, LINC02458, LINC02481, LINC02482, LINC02525, LINC02532, LINC02535, LINC02537, LINC02541, LINC02569, LINC02579, LINC02593, LINC02608, LINC02611,
LINC02614, LINC02652, LINC02709, LINC02722, LINC02724, LINC02733, LINC02739, LINC02762, LINC02777, LINC02851, LINC02863, LINC02880, LINC02897, LINC02920, LINC02950, LINC02961, LINC02965, LINC02971, LINC02980, LINC02983, LINC02985, LINC02987, LINC03009, LINC03011, LINC03013,
LINC03064, LINC03065, LINC03100, LINC03143, LINC03146, LINC03235, LINGO1-AS1, LINS1, LIPC, LIPH, LIPT2, LIPT2-AS1, LITAF, LITAFD, LITATS1, LIX1L, LIX1L-AS1, LL0XNC01-250H12.3, LLGL1, LLGL2, LLPH, LLPH-DT, LMAN1, LMAN1L, LMAN2,
LMBR1, LMBR1L, LMBRD1, LMBRD2, LMCD1, LMF1, LMF2, LMLN, LMNA, LMNB1, LMNB1-DT, LMNB2, LMNTD2, LMO2, LMO4, LMO7, LMOD1, LMTK2, LMTK3, LNC-LBCS, LNCATV, LNCMB1, LNCOC1, LNCTAM34A, LNP1,
LNPEP, LNPK, LOC100128093, LOC100128362, LOC100128770, LOC100130587, LOC100130612, LOC100131496, LOC100288637, LOC100289230, LOC100419318, LOC100420879, LOC100421259, LOC100422188, LOC100422399, LOC100505774, LOC100505942, LOC100505985, LOC100506235, LOC100506474, LOC100507053, LOC100507250, LOC100652758, LOC100652967, LOC100996437,
LOC100996660, LOC101926907, LOC101927344, LOC101927468, LOC101927572, LOC101927608, LOC101927609, LOC101927687, LOC101927702, LOC101927993, LOC101928053, LOC101928450, LOC101928565, LOC101928622, LOC101928796, LOC101928881, LOC101928893, LOC101928894, LOC101929408, LOC101929566, LOC101929609, LOC101929657, LOC101929698, LOC101930100, LOC102606466,
LOC102723305, LOC102723324, LOC102724023, LOC102724135, LOC102724159, LOC102724594, LOC102724877, LOC105274304, LOC105369147, LOC105369167, LOC105369187, LOC105369329, LOC105369728, LOC105370103, LOC105370460, LOC105370777, LOC105370921, LOC105370947, LOC105371062, LOC105371083, LOC105371240, LOC105371430, LOC105371773, LOC105371789, LOC105372165,
LOC105372295, LOC105372430, LOC105372480, LOC105372705, LOC105372988, LOC105373418, LOC105373888, LOC105373974, LOC105374308, LOC105375070, LOC105376060, LOC105376944, LOC105377134, LOC105377261, LOC105377329, LOC107984643, LOC107984851, LOC107984948, LOC107985532, LOC107986277, LOC112268136, LOC122526780, LOC124900192, LOC124900193, LOC124900256,
LOC124900275, LOC124900291, LOC124900316, LOC124900322, LOC124900339, LOC124900372, LOC124900375, LOC124900380, LOC124900399, LOC124900414, LOC124900430, LOC124900476, LOC124900538, LOC124901355, LOC124901405, LOC124902108, LOC124902280, LOC124902453, LOC124902629, LOC124902769, LOC124902815, LOC124902860, LOC124902923, LOC124903031, LOC124903567,
LOC124903629, LOC124903667, LOC124903852, LOC124903931, LOC124904039, LOC124904048, LOC124904072, LOC124904154, LOC124904242, LOC124904411, LOC124904542, LOC124904613, LOC124904634, LOC124904642, LOC124904686, LOC124904695, LOC124904769, LOC124904795, LOC124904890, LOC124904917, LOC124905013, LOC124905068, LOC124905119, LOC124906194, LOC124906892,
LOC124907725, LOC124907890, LOC124909425, LOC127814295, LOC158434, LOC283683, LOC284788, LOC388282, LOC389199, LOC390332, LOC400622, LOC613206, LOC642474, LOC645967, LOC646828, LOC729732, LOC730098, LOC730668, LOC780529, LOH12CR2, LONP1, LONP2, LONRF1, LONRF3, LOX,
LOXL3, LPAR6, LPCAT1, LPCAT2, LPCAT3, LPCAT4, LPGAT1, LPGAT1-AS1, LPIN1, LPIN2, LPIN3, LPP, LPP-AS2, LPXN, LRATD2, LRBA, LRCH1, LRCH3, LRCH4, LRFN3, LRG1, LRGUK, LRIF1, LRIG1, LRIG2,
LRIG2-DT, LRIG3, LRIG3-DT, LRMDA, LRP1, LRP1-AS, LRP10, LRP11, LRP12, LRP1B, LRP2BP, LRP3, LRP4, LRP4-AS1, LRP5, LRP5L, LRP6, LRPAP1, LRPPRC, LRR1, LRRC1, LRRC14, LRRC23, LRRC27, LRRC28,
LRRC3, LRRC3-DT, LRRC34, LRRC36, LRRC37A3, LRRC37A5P, LRRC37B, LRRC40, LRRC41, LRRC42, LRRC43, LRRC46, LRRC47, LRRC49, LRRC51, LRRC56, LRRC57, LRRC58, LRRC59, LRRC61, LRRC70, LRRC71, LRRC74B, LRRC75B, LRRC8A,
LRRC8B, LRRC8C, LRRC8C-DT, LRRC8D, LRRC8E, LRRD1, LRRFIP1, LRRFIP2, LRRIQ1, LRRIQ3, LRRTM3, LRSAM1, LRWD1, LSAMP, LSG1, LSM1, LSM11, LSM12, LSM14A, LSM14B, LSM2, LSM4, LSM5, LSM6, LSM7,
LSM8, LSP1P4, LSR, LSS, LTA4H, LTAP1, LTB4R2, LTBP1, LTBP2, LTBP3, LTBP4, LTBR, LTN1, LTO1, LTV1, LUC7L, LUC7L2, LUC7L3, LUCAT1, LURAP1L, LUZP1, LY6G5C, LY6S-AS1, LYAR, LYL1,
LYNX1, LYPD5, LYPLA1, LYPLA2, LYPLAL1, LYPLAL1-DT, LYRM2, LYRM4, LYRM7, LYRM9, LYSET, LYSMD1, LYSMD3, LYSMD4, LYST, LYVE1, LYZ, LZIC, LZTFL1, LZTR1, LZTS1, LZTS2, LZTS3, M6PR, MAB21L3,
MAB21L4, MACF1, MACIR, MACO1, MACROD1, MACROD2, MACROH2A1, MACROH2A2, MAD1L1, MAD2L1, MAD2L1BP, MAD2L2, MADCAM1, MADD, MAEA, MAF, MAF1, MAFA, MAFB, MAFF, MAFG, MAFK, MAG, MAGED1, MAGED2,
MAGEE1, MAGEF1, MAGEH1, MAGI1, MAGI1-IT1, MAGI2-AS3, MAGI3, MAGOH, MAGOH-DT, MAGOHB, MAGT1, MAHAC, MAIP1, MAK, MAK16, MAL2, MALAT1, MALSU1, MALT1, MAMDC2, MAML1, MAML2, MAML3, MAN1A1, MAN1A2,
MAN1B1, MAN1B1-DT, MAN2A1, MAN2A2, MAN2B1, MAN2B2, MAN2C1, MANBA, MANBAL, MANEAL, MANSC1, MAOA, MAOB, MAP1A, MAP1LC3B, MAP1S, MAP2, MAP2K1, MAP2K2, MAP2K3, MAP2K4, MAP2K5, MAP2K5-DT, MAP2K6, MAP2K7,
MAP3K1, MAP3K10, MAP3K11, MAP3K12, MAP3K13, MAP3K14, MAP3K19, MAP3K2, MAP3K2-DT, MAP3K20, MAP3K3, MAP3K4, MAP3K4-AS1, MAP3K5, MAP3K6, MAP3K7, MAP3K8, MAP3K9, MAP3K9-DT, MAP4, MAP4K1, MAP4K2, MAP4K3, MAP4K3-DT, MAP4K4,
MAP4K5, MAP7D1, MAPK1, MAPK11, MAPK12, MAPK13, MAPK14, MAPK1IP1L, MAPK3, MAPK6, MAPK6-DT, MAPK7, MAPK8, MAPK8IP1, MAPK8IP2, MAPK8IP3, MAPK9, MAPK9-DT, MAPKAP1, MAPKAPK2, MAPKAPK3, MAPKAPK5, MAPKAPK5-AS1, MAPKBP1, MAPRE2,
MAPRE3-AS1, MAPT, MAPT-IT1, MARCHF10, MARCHF2, MARCHF3, MARCHF4, MARCHF5, MARCHF6, MARCHF6-DT, MARCHF7, MARCHF8, MARCHF9, MARCKS, MARCKSL1, MARF1, MARK2, MARK3, MARK4, MARS1, MARS2, MARVELD2, MASP1, MASP2, MAST1,
MAST2, MAST3, MAST4, MASTL, MAT1A, MAT2A, MAT2B, MATCAP1, MATCAP2, MATK, MATN1-AS1, MATR3, MAU2, MAX, MAZ, MB, MBD1, MBD2, MBD3, MBD4, MBD5, MBD6, MBIP, MBL2, MBLAC1,
MBLAC2, MBNL1, MBNL1-AS1, MBNL2, MBNL3, MBOAT4, MBOAT7, MBP, MBTD1, MBTPS1, MBTPS2, MC3R, MC5R, MCAM, MCAT, MCC, MCCC1, MCCC2, MCCD1P1, MCF2L, MCFD2, MCHR1, MCL1, MCM10, MCM2,
MCM3, MCM3AP, MCM3AP-AS1, MCM4, MCM5, MCM6, MCM7, MCM8, MCM8-AS1, MCM9, MCMBP, MCOLN1, MCPH1, MCPH1-DT, MCRIP1, MCRIP2, MCRS1, MCTS1, MCTS2, MCU, MCUB, MCUR1, MDC1, MDH1, MDH1B,
MDH2, MDK, MDM2, MDM4, MDN1, MDP1, MDS2, ME2, MEA1, MEAF6, MEAK7, MECP2, MECR, MED1, MED10, MED11, MED12, MED12L, MED13, MED13L, MED14, MED15, MED15P9, MED17, MED18,
MED19, MED20, MED21, MED22, MED23, MED24, MED25, MED26, MED27, MED28, MED28-DT, MED29, MED30, MED31, MED4, MED6, MED7, MED9, MEF2A, MEF2D, MEGF10, MEGF8, MEGF9, MEI1, MEIG1,
MEIOB, MEIS1, MEIS2, MELK, MELTF, MEMO1, MEMO1P4, MEP1A, MEPCE, MERTK, MESD, MEST, MET, METAP1, METAP1D, METAP2, Metazoa_SRP, METRN, METRNL, METTL1, METTL13, METTL14, METTL14-DT, METTL15, METTL16,
METTL17, METTL18, METTL21A, METTL22, METTL23, METTL25, METTL25B, METTL26, METTL27, METTL2A, METTL2B, METTL3, METTL4, METTL5, METTL6, METTL8, METTL9, MEX3A, MEX3B, MEX3D, MFAP1, MFAP3, MFF, MFF-DT, MFGE8,
MFN1, MFN2, MFNG, MFSD1, MFSD11, MFSD12, MFSD2A, MFSD6, MFSD8, MGA, MGAT1, MGAT4A, MGAT4B, MGAT5, MGAT5B, MGME1, MGMT, MGRN1, MGST1, MGST2, MGST3, MHENCR, MIA2, MIA2-AS1, MIA3,
MIAT, MIATNB, MIB1, MIB2, MICA, MICAL2, MICAL3, MICALL1, MICB, MICOS10, MICOS10-DT, MICOS13, MICU1, MICU2, MID1IP1, MIDEAS, MIDEAS-AS1, MIDN, MIEF1, MIEF2, MIEN1, MIER1, MIER2, MIER3, MIF,
MIF4GD, MIF4GD-DT, MIGA1, MIGA2, MIIP, MILIP, MIMS1, MIMS2, MIMT1, MINCR, MINDY1, MINDY2, MINDY2-DT, MINDY3, MINPP1, MIOS, MIPEP, MIPEPP3, MIPOL1, MIR100HG, MIR101-2, MIR1224, MIR1289-1, MIR1293, MIR1302-3,
MIR132, MIR1322, MIR1323, MIR145, MIR152, MIR153-1, MIR1538, MIR17HG, MIR190B, MIR191, MIR1915, MIR1915HG, MIR193A, MIR193BHG, MIR194-2HG, MIR199B, MIR210, MIR210HG, MIR2113HG, MIR2276, MIR22HG, MIR300, MIR301B, MIR3124, MIR3131,
MIR3142HG, MIR3143, MIR3154, MIR3161, MIR3165, MIR3178, MIR3180-4, MIR3180-5, MIR3181, MIR3188, MIR3189, MIR3190, MIR3195, MIR3196, MIR3199-2, MIR320A, MIR34AHG, MIR3613, MIR3659, MIR3661, MIR3663, MIR3675, MIR3678, MIR3684, MIR375,
MIR378A, MIR378D2HG, MIR3912, MIR3913-1, MIR3926-2, MIR3928, MIR3939, MIR3976HG, MIR4258, MIR4317, MIR4421, MIR4434, MIR4435-2HG, MIR4437, MIR4449, MIR4453HG, MIR4458HG, MIR4466, MIR4470, MIR4479, MIR4492, MIR449C, MIR4505, MIR4512, MIR4515,
MIR4519, MIR4522, MIR4525, MIR4530, MIR4531, MIR4536-1, MIR4638, MIR4664, MIR4665, MIR4672, MIR4673, MIR4727, MIR4729, MIR4733, MIR4734, MIR4736, MIR4754, MIR4790, MIR4795, MIR4999, MIR5091, MIR5093, MIR5197, MIR548AL, MIR548H2,
MIR549A, MIR5588, MIR5684, MIR5694, MIR5696, MIR5707, MIR5708, MIR6068, MIR6081, MIR618, MIR623, MIR638, MIR6781, MIR6790, MIR6821, MIR7-3, MIR7-3HG, MIR7111, MIR7155, MIR759, MIR760, MIR762HG, MIR7973-1, MIR7974, MIR8059,
MIR9-1HG, MIR9-3HG, MIR924HG, MIR933, MIRLET7I, MIRLET7IHG, MIS12, MIS18A, MIS18A-AS1, MIS18BP1, MISFA, MISO1, MISP3, MITD1, MIX23, MIXL1, MKI67, MKKS, MKLN1, MKLN1-AS, MKNK1, MKNK2, MKRN1, MKRN2, MKRN3,
MKS1, MLEC, MLF1, MLF1-DT, MLF2, MLH1, MLH3, MLKL, MLLT1, MLLT10, MLLT3, MLLT6, MLPH, MLST8, MLX, MLXIP, MLXIPL, MLYCD, MMAB, MMACHC, MMADHC, MMADHC-DT, MMD, MMEL1-AS1, MMP11,
MMP14, MMP15, MMP17, MMP19, MMP20, MMP23B, MMRN2, MMS19, MMS22L, MMUT, MNAT1, MND1, MNMIP1, MNS1, MNT, MNX1, MOAP1, MOB1A, MOB1B, MOB3A, MOB3B, MOB3C, MOB4, MOCOS, MOCS1,
MOCS2, MOCS2-DT, MOCS3, MOGAT1, MOGAT2, MOGAT3, MOGS, MOK, MON1A, MON1B, MON2, MON2-AS1, MORC2, MORC3, MORC4, MORF4L1, MORF4L2, MORN1, MORN2, MORN3, MORN4, MORN5, MOSMO, MOSPD1, MOSPD2,
MOSPD3, MOV10, MOV10L1, MPC1, MPC2, MPDZ, MPG, MPHOSPH8, MPHOSPH9, MPI, MPIG6B, MPLKIP, MPND, MPP1, MPPE1, MPPED2, MPRIP, MPST, MPV17, MPV17L, MPV17L2, MPZ, MPZL1, MRAS, MRC2,
MRE11, MREG, MRFAP1, MRFAP1L1, MRFAP1L2, MRGBP, MRGPRX4, MRI1, MRM1, MRM2, MRM3, MRNIP, MRNIP-DT, MRO, MROCKI, MROH1, MROH8, MRPL1, MRPL10, MRPL11, MRPL12, MRPL13, MRPL15, MRPL16, MRPL17,
MRPL18, MRPL19, MRPL2, MRPL20, MRPL20-AS1, MRPL21, MRPL24, MRPL27, MRPL28, MRPL3, MRPL30, MRPL32, MRPL33, MRPL34, MRPL35, MRPL36, MRPL37, MRPL38, MRPL39, MRPL4, MRPL40, MRPL41, MRPL42, MRPL43, MRPL44,
MRPL45, MRPL46, MRPL47, MRPL49, MRPL50, MRPL51, MRPL52, MRPL53, MRPL54, MRPL55, MRPL57, MRPL58, MRPL9, MRPS10, MRPS12, MRPS14, MRPS15, MRPS16, MRPS17, MRPS18A, MRPS18B, MRPS18C, MRPS2, MRPS21, MRPS22,
MRPS23, MRPS24, MRPS25, MRPS26, MRPS27, MRPS28, MRPS30, MRPS30-DT, MRPS31, MRPS31P5, MRPS33, MRPS34, MRPS35, MRPS5, MRPS6, MRPS7, MRPS9, MRRF, MRS2, MRTFA, MRTFB, MRTO4, MSANTD3, MSH2, MSH3,
MSH5, MSH5-SAPCD1, MSH6, MSI2, MSL1, MSL2, MSL3, MSLN, MSMO1, MSMP, MSRA, MSRB1, MSRB2, MST1, MST1L, MST1R, MSTO1, MSX1, MT1A, MT1E, MT1F, MT1G, MT1X, MT2A, MTA1,
MTA1-DT, MTA2, MTA3, MTAP, MTARC1, MTARC2, MTBP, MTCH1, MTCH2, MTCL1, MTCL2, MTCO3P47, MTCP1, MTDH, MTERF1, MTERF2, MTERF3, MTERF4, MTF1, MTF2, MTFMT, MTFP1, MTFR1, MTFR1L, MTFR2,
MTG1, MTG2, MTHFD1, MTHFD1L, MTHFD2, MTHFD2L, MTHFR, MTHFS, MTIF2, MTIF3, MTLN, MTMR10, MTMR11, MTMR12, MTMR14, MTMR2, MTMR3, MTMR4, MTMR9, MTMR9LP, MTO1, MTOR, MTPAP, MTPN, MTR,
MTRES1, MTREX, MTRF1, MTRF1L, MTRFR, MTRR, MTSS1, MTSS2, MTTP, MTUS1, MTUS1-DT, MTX1, MTX2, MTX3, MUC1, MUC12, MUC12-AS1, MUL1, MUS81, MUTYH, MVB12A, MVB12B, MVD, MVK, MVP,
MX1, MX2, MXD1, MXD3, MXD4, MXI1, MXRA7, MXRA8, MYADM, MYBBP1A, MYBL1, MYBL2, MYBPC1, MYC, MYCBP, MYCBP2, MYCBP2-AS1, MYCL, MYDGF, MYEOV, MYG1, MYH10, MYH11, MYH7, MYH7B,
MYH9, MYH9-DT, MYL11, MYL12-AS1, MYL12A, MYL12B, MYL5, MYL6, MYL6B, MYL6B-AS1, MYLIP, MYLK, MYLK3, MYNN, MYO10, MYO15A, MYO15B, MYO18A, MYO18B, MYO19, MYO1A, MYO1B, MYO1B-AS1, MYO1C, MYO1E,
MYO3B-AS1, MYO5B, MYO5C, MYO6, MYO7A, MYO9B, MYOF, MYOM1, MYOM3, MYORG, MYPOP, MYRF, MYRIP, MYSM1, MZF1, MZT1, MZT2A, MZT2B, N4BP1, N4BP2, N4BP2L1, N4BP2L2, NAA10, NAA16, NAA20,
NAA25, NAA30, NAA35, NAA38, NAA40, NAA50, NAA60, NAA80, NAAA, NAALAD2, NAB1, NAB2, NABP1, NABP2, NACA, NACC1, NACC2, NADK, NADK2, NADSYN1, NAE1, NAF1, NAGA, NAGK, NAGLU,
NAGPA, NAGS, NAIF1, NALF2, NAMPT, NAMPT-AS1, NANOS2, NANOS3, NANP, NANS, NAP1L1, NAP1L4, NAPA, NAPB, NAPG, NARF, NARF-AS2, NARS1, NARS2, NASP, NAT1, NAT10, NAT14, NAT8, NAT9,
NATD1, NAV2, NAV2-AS3, NAXD, NAXE, NBAS, NBEAL2, NBN, NBPF1, NBPF11, NBPF12, NBPF15, NBPF19, NBPF25P, NBPF3, NBPF9, NBR1, NBR2, NCAPD2, NCAPD2P1, NCAPD3, NCAPG, NCAPG2, NCAPH, NCAPH2,
NCBP1, NCBP2, NCBP2-AS1, NCBP2AS2, NCBP3, NCDN, NCEH1, NCK1, NCK1-DT, NCKAP1, NCKAP5L, NCKIPSD, NCLN, NCMAP, NCOA1, NCOA2, NCOA3, NCOA4, NCOA5, NCOA6, NCOA7, NCOR1, NCOR2, NCR3LG1, NCSTN,
NDC1, NDC80, NDE1, NDEL1, NDFIP1, NDFIP2, NDFIP2-AS1, NDOR1, NDRG1, NDRG2, NDRG4, NDST1, NDST2, NDUFA10, NDUFA11, NDUFA12, NDUFA13, NDUFA2, NDUFA3, NDUFA5, NDUFA6, NDUFA6-DT, NDUFA7, NDUFA8, NDUFA9,
NDUFAB1, NDUFAF1, NDUFAF2, NDUFAF3, NDUFAF4, NDUFAF5, NDUFAF6, NDUFAF7, NDUFAF8, NDUFB10, NDUFB2, NDUFB2-AS1, NDUFB3, NDUFB5, NDUFB6, NDUFB7, NDUFB8, NDUFB9, NDUFC1, NDUFC2, NDUFC2-KCTD14, NDUFS1, NDUFS2, NDUFS3, NDUFS4,
NDUFS5, NDUFS6, NDUFS7, NDUFS8, NDUFV1, NDUFV1-DT, NDUFV2, NDUFV2-AS1, NDUFV3, NEAT1, NECAB2, NECAB3, NECAP2, NECTIN1, NECTIN2, NECTIN3, NEDD1, NEDD4, NEDD4L, NEDD9, NEGR1, NEIL1, NEIL2, NEIL3, NEK1,
NEK10, NEK11, NEK2, NEK2-DT, NEK5, NEK6, NEK7, NEK8, NEK9, NELFA, NELFB, NELFCD, NELFE, NEMF, NEMP1, NEMP2, NEMP2-DT, NENF, NEPRO-AS1, NES, NET1, NETO2, NEU1, NEU3, NEU4,
NEURL1, NEURL2, NEURL3, NEURL4, NEUROD4, NF1, NF2, NFAT5, NFATC2IP, NFATC3, NFE2, NFE2L1, NFE2L1-DT, NFE2L2, NFE2L3, NFIA, NFIB, NFIC, NFIL3, NFIX, NFKB1, NFKB2, NFKBIA, NFKBIB, NFKBID,
NFKBIE, NFKBIL1, NFKBIZ, NFRKB, NFS1, NFU1, NFX1, NFXL1, NFYA, NFYB, NFYC, NGDN, NGEF, NGFR, NGLY1, NGRN, NHEJ1, NHERF1, NHERF2, NHLRC1, NHLRC3, NHLRC4, NHP2, NHSL1, NHSL3,
NIBAN2, NIBAN3, NICN1, NIF3L1, NIFK, NIFK-AS1, NIM1K, NINJ1, NINJ2, NINL, NIP7, NIPA1, NIPA2, NIPAL3, NIPBL, NIPSNAP1, NIPSNAP2, NIPSNAP3B, NISCH, NIT1, NIT2, NKAIN1, NKAIN4, NKAP, NKAPD1,
NKAPP1, NKD1, NKD2, NKIRAS1, NKIRAS2, NKPD1, NKRF, NKTR, NLE1, NLGN2, NLK, NLN, NLRC4, NLRC5, NLRP1, NLRP12, NLRX1, NMBR, NMD3, NME1, NME1-NME2, NME2, NME3, NME4, NME5,
NME6, NME7, NME9, NMNAT1, NMRAL1, NMRK1, NMT1, NMT2, NMU, NMUR1, NNT, NOA1, NOAZFP, NOB1, NOC2L, NOC3L, NOC4L, NOCT, NOD1, NOD2, NODAL, NOL10, NOL11, NOL12, NOL3,
NOL4L, NOL6, NOL7, NOL8, NOL9, NOLC1, NOM1, NOMO1, NOMO2, NOMO3, NONO, NOP10, NOP14, NOP16, NOP2, NOP53, NOP56, NOP58, NOP9, NOPCHAP1, NORAD, NOS1AP, NOS3, NOSIP, NOTCH2NLA,
NOTUM, NOX5, NOXA1, NOXO1, NPAT, NPC1, NPC1L1, NPC2, NPDC1, NPEPPS, NPEPPSP1, NPFFR1, NPHP1, NPHP3, NPHP3-ACAD11, NPHP4, NPHS1, NPIPB2, NPL, NPLOC4, NPM1, NPM2, NPM3, NPPA-AS1, NPPB,
NPR1, NPRL2, NPRL3, NPSR1-AS1, NPTN, NQO1, NQO1-AS1, NQO1-DT, NQO2, NQO2-AS1, NR0B2, NR1D1, NR1D2, NR1H2, NR1H3, NR1H4, NR1I3, NR2C1, NR2C2, NR2C2AP, NR2E1, NR2F1, NR2F1-AS1, NR2F2, NR2F2-AS1,
NR2F6, NR4A1, NR4A2, NR4A3, NR5A2, NR6A1, NRARP, NRAS, NRAV, NRBF2, NRBP1, NRBP2, NRDC, NRDE2, NREP, NRF1, NRG4, NRGN, NRIP1, NRIP3, NRL, NRM, NRN1L, NRP1, NRSN2,
NRSN2-AS1, NRTN, NSA2, NSD2, NSD3, NSDHL, NSG2, NSL1, NSMCE1, NSMCE1-DT, NSMCE2, NSMCE3, NSMCE4A, NSMF, NSRP1, NSUN2, NSUN3, NSUN4, NSUN5, NSUN5P2, NSUN6, NSUN7, NT5C, NT5C2, NT5C3A,
NT5DC1, NT5DC2, NT5DC3, NT5E, NT5M, NTAN1, NTAQ1, NTF4, NTHL1, NTMT1, NTN1, NTN4, NTPCR, NUB1, NUBP1, NUBP2, NUBPL, NUCB1, NUCB2, NUCKS1, NUCLEOLIN, NUDC, NUDCD1, NUDCD2, NUDCD3,
NUDT1, NUDT13, NUDT15, NUDT16, NUDT16-DT, NUDT16L1, NUDT17, NUDT18, NUDT19, NUDT2, NUDT21, NUDT22, NUDT3, NUDT5, NUDT6, NUDT7, NUDT8, NUDT9, NUF2, NUFIP1, NUFIP2, NUMA1, NUP107, NUP133, NUP153,
NUP155, NUP160, NUP188, NUP205, NUP214, NUP35, NUP37, NUP42, NUP43, NUP50, NUP50-DT, NUP54, NUP58, NUP62, NUP62CL, NUP85, NUP88, NUP93, NUP93-DT, NUP98, NUPR1, NUS1, NUSAP1, NUTM1, NUTM2A-AS1
